intermediate peripheral glial cell of ISN
Drosophila melanogaster, FlyBase phenotype annotations (phenotypic class, or the anatomical structure affected)

A peripheral glial cell associated with the intersegmental nerve (ISN) that is located between PG1 (ePG4) and PG3 (ePG10). There are 4 of these (von Hilchen et al., 2008).

Identifier: FBbt:00001329
Synonyms: peripheral glial cell 2; peripheral glial cell 2 of ISN; PG2
Parent terms: is a larval PNS glial cell

Genes whose perturbation gives this phenotype (1):
- Gli (Gliotactin): Gli<AE2Δ6a> PMID:7539719; Gli<AE2Δ4b> PMID:7539719; Gli<AE2Δ45> PMID:7539719; 1 more
